# potassium channel regulator activity

Organism: Xenopus laevis
Source: Gene Ontology annotations
Aspect: molecular function
Evidence codes: IEA electronic annotation; ISS sequence or structural similarity

Binds to and modulates the activity of a potassium channel.

Genes annotated directly (1):
- kcnab2.L (potassium channel, voltage gated subfamily A regulatory beta subunit 2 L homeolog): enables, ISS

Genes annotated directly: enables, IEA (7):
kcng4.L, kcng3.L, kcns1.L, kcng2.S, kcng2.L, kcng4.S, kcng3.S

Further genes annotated to more specific terms (1):
- akt1.S (AKT serine/threonine kinase 1 S homeolog)

Identifier: GO:0015459
Synonyms: potassium channel gating activity
Parent terms: is a ion channel regulator activity
Child terms with annotated genes: potassium channel activator activity (1)
